Structure: lens epithelium
Species: Danio rerio
Database: Alliance of Genome Resources curated wild-type expression
Description: Epithelium which borders the anterior and equitorial region of the lens.  Lens growth in zebrafish occurs via the differentiation of additional fibre cells from lens epithelial cells.
Identifier: ZFA:0001326
Parent terms: is a anatomical entity; is a epithelium; part of lens
Aspect: zebrafish anatomy

Genes expressed here (45):
- mab21l1 (mab-21-like 1): (Larval:Protruding-mouth, RNA in situ) PMID:33570754; (Pharyngula:Prim-5, RNA-seq) PMID:38705506; 7 more
- sox1a (SRY-box transcription factor 1a): (Larval:Day 5, RNA-seq) PMID:38705506; (Hatching:Long-pec, RNA-seq) PMID:38705506; 4 more
- pxna (paxillin a): (Hatching:Long-pec, immunohistochemistry) PMID:16973147
- pax6a (paired box 6a): (Larval:Protruding-mouth, RNA in situ) PMID:36388116; (Pharyngula:Prim-15, immunohistochemistry); 1 more
- cryaa (crystallin, alpha A): (Larval:Day 5, RNA-seq) PMID:38705506; (Hatching:Long-pec, RNA-seq) PMID:38705506; 4 more
- col4a5 (collagen type IV alpha 5 chain): (Hatching:Long-pec, RNA in situ) PMID:17982451
- crb2a (crumbs cell polarity complex component 2a): (Pharyngula:Prim-25, immunohistochemistry) PMID:33060129
- llgl2 (LLGL scribble cell polarity complex component 2): (Larval:Protruding-mouth, immunohistochemistry) PMID:31015218; (Larval:Day 5, immunohistochemistry) PMID:31015218
- dnmt3aa (DNA methyltransferase 3 alpha a): (Hatching:Long-pec, RNA in situ) PMID:24123478
- plod3 (procollagen-lysine, 2-oxoglutarate 5-dioxygenase 3): (Pharyngula:Prim-15, RNA in situ) PMID:31669351
- mdka (midkine a): (Larval:Day 4, RNA in situ) PMID:19263476; (Larval:Day 5, RNA in situ) PMID:19263476; 1 more
- vim (vimentin): (Adult, immunohistochemistry) PMID:9860133
- tgfb3 (transforming growth factor, beta 3): (Hatching:Long-pec, RNA in situ) PMID:31037784
- pcna (proliferating cell nuclear antigen): (Larval:Day 5, immunohistochemistry) PMID:18068224; (Larval:Protruding-mouth, immunohistochemistry) PMID:20724448
- cryabb (crystallin, alpha B, b): (Larval:Day 5, RNA-seq) PMID:38705506; (Hatching:Long-pec, RNA-seq) PMID:38705506; 4 more
- psmd6 (proteasome 26S subunit, non-ATPase 6): (Hatching:Long-pec, RNA in situ) PMID:20724448; (Larval:Protruding-mouth, RNA in situ) PMID:20724448
- lim2.1 (lens intrinsic membrane protein 2.1): (Larval:Protruding-mouth, RNA-seq) PMID:38705506; (Larval:Day 5, RNA-seq) PMID:38705506; 4 more
- rbm24a (RNA binding motif protein 24a): (Larval:Day 5, RNA-seq) PMID:38705506; (Larval:Day 4, RNA-seq) PMID:38705506; 4 more
- nectin1a (nectin cell adhesion molecule 1a): (Larval:Day 5, RNA in situ) PMID:19097185
- unc45b (unc-45 myosin chaperone B): (Hatching:Long-pec, immunohistochemistry) PMID:24549050
- gja1b (gap junction protein alpha 1b): (Larval:Protruding-mouth, RNA in situ) PMID:20020200
- pals1a (protein associated with LIN7 1, MAGUK p55 family member a): (Pharyngula:Prim-25, immunohistochemistry) PMID:33060129
- uhrf1 (ubiquitin-like with PHD and ring finger domains 1): (Larval:Day 5, RNA in situ) PMID:21126517; (Larval:Day 4, RNA in situ) PMID:21126517
- fgfrl1a (fibroblast growth factor receptor like 1a): (Pharyngula:Prim-25, RNA in situ) PMID:17011755
- fgfr3 (fibroblast growth factor receptor 3): (Larval:Days 21-29, RNA in situ) PMID:29630949; (Adult, RNA in situ) PMID:29630949
- cryaba (crystallin, alpha B, a): (Larval:Day 4, RNA-seq) PMID:38705506; (Larval:Protruding-mouth, RNA-seq) PMID:38705506; 5 more
- dnmt1 (DNA methyltransferase 1): (Larval:Day 5, RNA in situ) PMID:21126517; (Larval:Day 4, RNA in situ) PMID:21126517
- prkci (protein kinase C, iota): (Pharyngula:Prim-5, immunohistochemistry) PMID:33060129; (Pharyngula:Prim-25, immunohistochemistry) PMID:33060129
- dnase1l1l (deoxyribonuclease I-like 1-like): (Hatching:Long-pec, RNA in situ) PMID:32061775; (Larval:Protruding-mouth, RNA in situ) PMID:32061775; 1 more
- sod2 (superoxide dismutase 2, mitochondrial): (Pharyngula:Prim-25, RNA in situ) PMID:28681995
- dnmt3ba (DNA methyltransferase 3 beta, duplicate a): (Hatching:Long-pec, RNA in situ) PMID:24123478; (Pharyngula:Prim-25, RNA in situ) PMID:24123478; 2 more
- pitx3 (paired-like homeodomain 3): (Larval:Day 4, RNA-seq) PMID:38705506; (Larval:Protruding-mouth, RNA-seq) PMID:38705506; 5 more
- otx1 (orthodenticle homeobox 1): (Pharyngula:Prim-5, RNA in situ) PMID:8619954
- foxe3 (forkhead box E3): (Hatching:Long-pec, RNA-seq) PMID:38705506; (Pharyngula:Prim-5, RNA in situ) PMID:16963235; 11 more
- cdipt (CDP-diacylglycerol--inositol 3-phosphatidyltransferase (phosphatidylinositol synthase)): (Larval:Days 7-13, immunohistochemistry) PMID:21722635; (Hatching:Pec-fin, immunohistochemistry) PMID:21722635; 1 more
- fgfrl1b (fibroblast growth factor receptor like 1b): (Hatching:Long-pec, RNA in situ) PMID:17011755; (Pharyngula:Prim-5, RNA in situ) PMID:17011755
- sparcl1 (SPARC-like 1): (Larval:Day 5, RNA-seq) PMID:38705506; (Larval:Day 4, RNA-seq) PMID:38705506; 4 more
- pcdh19 (protocadherin 19): (Pharyngula:Prim-25, RNA in situ) PMID:19757381
- dnmt3bb.1 (DNA methyltransferase 3 beta, tandem duplicate b.1): (Pharyngula:Prim-25, RNA in situ) PMID:24123478; (Larval:Day 4, RNA in situ) PMID:24123478; 2 more
- slc6a8 (solute carrier family 6 member 8): (Adult, RNA in situ) PMID:20409172
- prox1a (prospero homeobox 1a): (Hatching:Long-pec, RNA in situ) PMID:31037784
- dnmt3ab (DNA methyltransferase 3 alpha b): (Hatching:Long-pec, RNA in situ) PMID:24123478
- prom1a (prominin 1a): (Hatching:Long-pec, RNA in situ) PMID:20503380
- rab11a (RAB11a, member RAS oncogene family): (Pharyngula:Prim-25, immunohistochemistry) PMID:33060129
- cdh2 (cadherin 2, type 1, N-cadherin (neuronal)): (Hatching:Long-pec, immunohistochemistry) PMID:12020083
